Organism: Aspergillus nidulans FGSC A4
Source: Gene Ontology annotations
Aspect: biological process
Evidence codes: IMP mutant phenotype

Genes annotated directly (1):
- ANIA_07077 (uncharacterized protein): acts upstream of or within, IMP PMID:19443549

Further genes annotated to more specific terms (1):
- ANIA_07206 (Ras family GTPase TEM1)

GO term: positive regulation of cell septum assembly
Any process that activates or increases the frequency, rate or extent of cell septum assembly.
Identifier: GO:1901893
Synonyms: up regulation of cell septum assembly; up-regulation of cell septum assembly; upregulation of cell septum assembly
Parent terms: is a positive regulation of cellular component biogenesis; is a positive regulation of cellular component organization; is a positive regulation of cell cycle process; is a regulation of cell septum assembly
Regulates: positively regulates cell septum assembly
Child terms with annotated genes: positive regulation of division septum assembly (1)
